HSG
Homo sapiens, Enrichr library NCI-60 Cancer Cell Lines

Set type: genes highly expressed in a cancer cell line relative to other lines
Resource: http://biogps.org/downloads/

Genes (276):
PLEKHG3 PEPD POU2F1 ENDOG CEP72 MVK S100P DOK4 HILPDA KCNK1 UCKL1 ZBED1 PDHA1 NUP155 KRT16 RIN3 CD46 BEGAIN SEMA3B LY6D AKAP13 PRKACA MRPS30 MADD AQP3
KIFC3 SDHAP1 BMP6 KHDRBS2 GPR20 RASIP1 PIWIL2 SDHA PDE3A PDE4A MLN GOLGA8A PDZD2 SCAND2P GNAL TENT5A PPP2R1B SOWAHC SOD2 BRD9 POU5F1P4 SERPINB3 MUC3B SLC17A4 RHOD
DGAT1 FAM13A ETNPPL BTNL2 HMG20B KYNU DNAJC16 DCUN1D2 TAF7L BRD4 MUC13 ALOX15B MATK KLF11 MYO3A FOSL2 ANAPC2 TTC3 PORCN SMAD2 RAD23A PCLAF GAL RAI1 MCTP1
PMS2P11 LRFN4 TICAM1 TRIM66 PDPK1 BTBD3 SH3GL2 USP47 CA9 PDE2A ZBTB35 USP6NL PLXNA3 BRD3 GTPBP1 ALPI TESC DNAJC28 SLC8B1 SERPINB5 KRT17 SKIC8 FOLR1 AVPI1 MISP
TRAF4 CD55 WIZ HBE1 CSNK1E TJAP1 MUC16 SCCPDH SLPI MAP2K6 CD83 CELA3A PCBP2 URB1 RBM4B TMEM45A HCN2 EBP JOSD1 SNTA1 DENND5B MUC1 TELO2 THOP1 MT4
FNBP4 FRMPD1 POLRMT MYLK3 WDR70 RAB31 STEAP4 BRME1 GALNT2 DCAF15 ANKZF1 ZER1 PLP2 CLN6 SLC26A6 ADARB1 SIK3 LAMB3 HGH1 HYMAI CCN5 CCL21 CCL22 CPNE7 GYS1
BCKDHA TRIM29 ACADVL ZFHX3 LAMC3 LOC100129648 CPS1 OSBP2 CASP9 HYAL1 R3HDM4 ITPR1 INTS1 HELLS VASH2 TRMT1 CAMSAP1 FBXL6 RNF39 RHOB GAD2 TTC28 PLAC4 PPFIA4 NPEPL1
LOC646808 LANCL1 ABCA3 NAB1 EFNA1 GPRC5A JRK EMP2 FBLN1 HSPA6 ARHGEF4 KPTN USH1C FCHO1 INTS7 ZBTB43 HGSNAT LMF2 NDRG1 TENT4A LRP4 PHKG1 RETREG1 NCAPH2 BAG1
PTGS2 CIZ1 FSTL3 DCPS EXOC3 IMPA2 PRMT7 PLCL2 NDUFS6 PDE8B FTSJ1 SIK1 DDX17 NDUFB11 NIPBL OLFM1 TBXA2R GABRQ GRB10 MPZL2 NFIX MFAP5 NUP160 CRTC3 SHARPIN
EHMT2 COBL TEAD1 REEP1 TSKU HYAL3 RALA MLH3 COL7A1 COL5A1 SRI ASS1 KCNJ12 ABCA7 GFUS CEP350 INPPL1 SNTG2 ANGPTL4 NAGA ZNF783 FZD10 COQ4 PI3 PHF24
SLK ENO2 CUX1 COA1 CSTPP1 NR4A1 ULK1 PACSIN3 POU5F1P3 COL15A1 TECR SEMA3F RAD1 LRRC8E TIMM22 HOXA11 PDE1A GRK2 WDR13 C4BPB CDKN1C MYL11 TFR2 IL27RA CAMKK2
BTG3
